Transcription factor: SAFB2 (scaffold attachment factor B2)
Species: Homo sapiens
Database: ChEA3 tissue library, lung
Content: genes co-expressed with the factor in samples of this tissue

Co-expressed genes (300):
SRRM2, SAFB, SFSWAP, CDK11A, SNRNP70, RBM25, FNBP4, RBM33, SRCAP, MT-ND6, AKAP8, LUC7L3, SRSF5, LENG8, ARID1A, ARHGEF1, GOLGA8A, SF1, ZMIZ2, GOLGA6L5P, SMARCC2, AP000347.2, PNN, RERE, TYK2,
CLASRP, CCDC88C, ACIN1, GRIPAP1, YTHDC1, DOT1L, TUBGCP6, REXO1, KMT2D, RBM6, RHOT2, MAN2C1, PHRF1, ZXDC, MED15, SRRM1, JMJD7-PLA2G4B, KDM2A, GGA3, NPIPB5, ATG16L2, U2AF1, SRRT, SETD1B, CENATAC,
TAF1C, ZDHHC11B, TNK2, SRSF4, HNRNPH3, FUS, SHANK3, FAM193B, ENGASE, CIRBP, ARGLU1, MBD6, MLLT6, GABBR1, CDK11B, CXXC1, SGSM2, SYNGAP1, MT-ND5, CREBBP, USP36, FBRSL1, OGA, POM121, HNRNPH1,
PRDM2, PRPF38B, MAPK8IP3, CABIN1, TSPYL2, MZF1, EP400, RP5-966M1.6, ANKHD1, BRD4, LRCH4, FAM193A, ATN1, CYTH1, NBEAL2, PNKP, PCNT, CHKB-CPT1B, POGZ, KMT2B, NCOR2, RGL3, DHX38, PPP1R13B, AKAP8L,
SRSF11, TSC2, RP11-231C14.4, ZNF692, TMEM259, ZNF335, ANAPC2, MYO15B, KLHDC4, HNRNPM, PRR14, DMAP1, DENND4B, TJAP1, ZMAT1, CCNL2, AGAP6, TMEM94, CDK5RAP3, PPIL2, HEXD, RSRC2, POLR2A, ILF3, SELENOO,
EVL, AHSA2P, RBM26, CLK2, KRI1, GOLGA8B, INO80E, KDM4B, MINK1, CHKB, PNPLA7, TMEM198B, MDC1, AKAP17A, TAF15, EML3, INTS11, SIN3B, GIGYF1, SF3A1, MTMR9LP, NXF1, GAK, EHBP1L1, HNRNPD,
EWSR1, RANBP10, ZNF316, CASZ1, NUMA1, UBE2G2, ARHGEF7, NPIPB3, TENT4A, ANO9, CCDC88B, SFPQ, HDAC7, ZBTB40, STAG3L5P, MCM3AP, CEP164, ECHDC2, KCNC3, TNRC6C, CBX7, SH2B1, ZC3H13, WASH5P, CCDC57,
BRD1, YJU2B, ZNF142, PER1, RP11-514P8.6, PPP6R2, CSNK1D, ZFP36, ZBTB48, VEGFA, CRAMP1, PLEKHM1P1, ERCC5, ARAP1, JUNB, SPEN, NPHP4, GPRASP1, SUPT6H, FHIP1B, FOXJ3, CHERP, NASP, APBB3, DDX5,
TTLL3, PASK, PLA2G6, PHYKPL, ZNF384, ATXN7, ATG4B, MBD1, EZH1, TOP3B, NKTR, PHF12, ITSN2, RAB11FIP3, CHAD, DNM2, EME2, FHOD1, NRBP2, BRD2, CACNB1, MSANTD2, HNRNPA2B1, WSB1, RSRP1,
AC093838.4, GSE1, CDKN1B, DOCK6, MGRN1, CYP2B7P, CREBZF, LUC7L2, FLYWCH1, RP11-488L18.4, PHC1, RP11-958N24.1, FAM76B, SLTM, LZTR1, CLK1, DDX39B, GATAD2B, CPSF7, ZBTB17, CDK10, D2HGDH, CRTC2, WNK1, RP11-206L10.2,
MT-ND3, AP1G2, NLRP1, CNOT3, RNF44, IRF3, TBCD, PLCB2, MAP3K11, RIPK1, MED25, DIDO1, SCAF4, SUGP2, ZNF276, STIM2, PI4KA, POM121C, PHF8, WDR90, CALCOCO1, SP2, OTUD3, TRA2A, REV1,
TCF25, RAPGEF1, PRPF3, INPP4A, CHD2, CLCN6, LMNTD2, PAXBP1, BAZ2A, ZC3H18, CEP131, ASXL1, IFT140, ABCA7, ANKZF1, CROCC, TPPP, STX16, PGS1, CSNK1G2, FAM156A, MT-ND1, SKI, FBRS, RP11-1212A22.1
